Organism: Homo sapiens
Source: Enrichr library Tabula Sapiens
Set type: marker genes of a cell type
Resource: https://tabula-sapiens-portal.ds.czbiohub.org/

Genes (100):
- AREG (amphiregulin)
- B2M (beta-2-microglobulin)
- CD69 (CD69 molecule)
- EEF1A1 (eukaryotic translation elongation factor 1 alpha 1)
- EIF1 (eukaryotic translation initiation factor 1)
- FAU (FAU ubiquitin like and ribosomal protein S30 fusion)
- FOS (Fos proto-oncogene, AP-1 transcription factor subunit)
- FOSB (FosB proto-oncogene, AP-1 transcription factor subunit)
- FTH1 (ferritin heavy chain 1)
- FTL (ferritin light chain)
- H3-3B (H3.3 histone B)
- HSP90AA1 (heat shock protein 90 alpha family class A member 1)
- JUN (Jun proto-oncogene, AP-1 transcription factor subunit)
- JUND (JunD proto-oncogene, AP-1 transcription factor subunit)
- MT-ATP6 (mitochondrially encoded ATP synthase 6)
- MT-CO1 (mitochondrially encoded cytochrome c oxidase I)
- MT-CO2 (mitochondrially encoded cytochrome c oxidase II)
- MT-CO3 (mitochondrially encoded cytochrome c oxidase III)
- MT-CYB (mitochondrially encoded cytochrome b)
- MT-ND1 (mitochondrially encoded NADH dehydrogenase 1)
- MT-ND2 (mitochondrially encoded NADH dehydrogenase 2)
- MT-ND3 (mitochondrially encoded NADH dehydrogenase 3)
- MT-ND4 (mitochondrially encoded NADH dehydrogenase 4)
- NACA (nascent polypeptide associated complex subunit alpha)
- NFKBIA (NFKB inhibitor alpha)
- PTMA (prothymosin alpha)
- RACK1 (receptor for activated C kinase 1)
- RGS1 (regulator of G protein signaling 1)
- RGS2 (regulator of G protein signaling 2)
- RPL10A (ribosomal protein L10a)
- RPL11 (ribosomal protein L11)
- RPL12 (ribosomal protein L12)
- RPL13A (ribosomal protein L13a)
- RPL14 (ribosomal protein L14)
- RPL15 (ribosomal protein L15)
- RPL18 (ribosomal protein L18)
- RPL18A (ribosomal protein L18a)
- RPL19 (ribosomal protein L19)
- RPL21 (ribosomal protein L21)
- RPL26 (ribosomal protein L26)
- RPL27A (ribosomal protein L27a)
- RPL28 (ribosomal protein L28)
- RPL29 (ribosomal protein L29)
- RPL3 (ribosomal protein L3)
- RPL30 (ribosomal protein L30)
- RPL32 (ribosomal protein L32)
- RPL34 (ribosomal protein L34)
- RPL35A (ribosomal protein L35a)
- RPL36 (ribosomal protein L36)
- RPL37 (ribosomal protein L37)
- RPL37A (ribosomal protein L37a)
- RPL38 (ribosomal protein L38)
- RPL39 (ribosomal protein L39)
- RPL41 (ribosomal protein L41)
- RPL5 (ribosomal protein L5)
- RPL7A (ribosomal protein L7a)
- RPL8 (ribosomal protein L8)
- RPL9 (ribosomal protein L9)
- RPLP1 (ribosomal protein lateral stalk subunit P1)
- RPLP2 (ribosomal protein lateral stalk subunit P2)
- RPS11 (ribosomal protein S11)
- RPS13 (ribosomal protein S13)
- RPS14 (ribosomal protein S14)
- RPS15 (ribosomal protein S15)
- RPS15A (ribosomal protein S15a)
- RPS16 (ribosomal protein S16)
- RPS18 (ribosomal protein S18)
- RPS19 (ribosomal protein S19)
- RPS2 (ribosomal protein S2)
- RPS20 (ribosomal protein S20)
- RPS21 (ribosomal protein S21)
- RPS23 (ribosomal protein S23)
- RPS24 (ribosomal protein S24)
- RPS25 (ribosomal protein S25)
- RPS26 (ribosomal protein S26)
- RPS27 (ribosomal protein S27)
- RPS27A (ribosomal protein S27a)
- RPS28 (ribosomal protein S28)
- RPS29 (ribosomal protein S29)
- RPS3 (ribosomal protein S3)
- RPS3A (ribosomal protein S3A)
- RPS4X (ribosomal protein S4 X-linked)
- RPS6 (ribosomal protein S6)
- RPS7 (ribosomal protein S7)
- RPS8 (ribosomal protein S8)
- RPS9 (ribosomal protein S9)
- RPSA (ribosomal protein SA)
- S100A4 (S100 calcium binding protein A4)
- S100A6 (S100 calcium binding protein A6)
- SRGN (serglycin)
- TMSB10 (thymosin beta 10)
- TMSB4X (thymosin beta 4 X-linked)
- TNFAIP3 (TNF alpha induced protein 3)
- TPSAB1 (tryptase alpha/beta 1)
- TPT1 (tumor protein, translationally-controlled 1)
- TSC22D3 (TSC22 domain family member 3)
- UBA52 (ubiquitin A-52 residue ribosomal protein fusion product 1)
- VIM (vimentin)
- ZFP36 (ZFP36 zinc finger CCCH-type)
- ZFP36L2 (ZFP36 like 2 zinc finger CCCH-type)

Gene set: Vasculature-mast Cell
